Organism: Homo sapiens
Source: miEAA, miRTarBase mature

microRNAs (8):
hsa-miR-1269a, hsa-miR-1269b, hsa-miR-1306-3p, hsa-miR-4529-3p, hsa-miR-4709-3p, hsa-miR-5009-5p, hsa-miR-6503-3p, hsa-miR-8058

microRNA set: ZNF425
